Organism: Xenopus tropicalis
Source: Alliance of Genome Resources disease annotations
Evidence codes: IEA electronic annotation

Associated genes (1):
- npr2 (natriuretic peptide receptor 2): implicated via orthology, IEA based on NPR2 (Hsa), Npr2 (Mmu)

Disease: acromesomelic dysplasia, Maroteaux type
An acromesomelic dysplasia that has material basis in homozygous or compound heterozygous mutation in the NPR2 gene, which encodes natriuretic peptide receptor B, on chromosome 9p13.
Identifier: DOID:0080050
Synonyms: acromesomelic dwarfism Maroteux type; acromesomelic dysplasia 1; acromesomelic dysplasia 1, Maroteaux type; AMD1; AMDM; St. Helena dysplasia
Parent terms: is a autosomal recessive disease; is a spinal disease; is a acromesomelic dysplasia
